Organism: Homo sapiens
Source: Human Phenotype Ontology gene annotations

Genes with this phenotype in their diseases (4):
- MYF5 (myogenic factor 5): ophthalmoplegia, external, with rib and vertebral anomalies (OMIM:618155, 2/5)
- DKK1 (dickkopf Wnt signaling pathway inhibitor 1): Arnold-Chiari malformation type I (ORPHA:268882, occasional)
- SLF2 (SMC5/6 complex localization factor 2): Atelis syndrome 1 (OMIM:620184, 1/7)
- B3GALT6 (beta-1,3-galactosyltransferase 6): B3GALT6-related spondylodysplastic Ehlers-Danlos syndrome (ORPHA:536467, occasional)

Phenotype: Basilar invagination
Projection of the tip of the dens more than 5 mm above a line joining the hard palate to the posterior lip of the foramen magnum (Chamberlain's line) or the tip of the dens is greater than 7 mm above McGregor's line (the back of the hard palate to the lowest point of the occipital squama).
Identifier: HP:0012366
Parent terms: is a Abnormal posterior cranial fossa morphology
